Set: monosaccharide biosynthetic process
Species: Homo sapiens
Database: Harmonizome dataset GO Biological Process Annotations 2023
Description: The chemical reactions and pathways resulting in the formation of monosaccharides, polyhydric alcohols containing either an aldehyde or a keto group and between three to ten or more carbon atoms. (Gene Ontology, GO_0046364)
Link: http://amigo.geneontology.org/amigo/term/GO_0046364
Set type: biological process
Association: gene-biological process associations from curated gene annotations
Measurement: association by literature curation

Genes (8):
RGN CHST12 CHST15 G6PD CHST14 DSE UST DSEL
